# Infantile Spasms

Organism: Homo sapiens
Source: Enrichr library GeDiPNet 2023
Set type: genes associated with a disease
Resource: http://gedipnet.bicnirrh.res.in/

Genes (21):
- WDR45 (WD repeat domain 45)
- DYNC1H1 (dynein cytoplasmic 1 heavy chain 1)
- ALG13 (ALG13 UDP-N-acetylglucosaminyltransferase subunit)
- SLC35A2 (solute carrier family 35 member A2)
- KDM2B (lysine demethylase 2B)
- MLLT1 (MLLT1 super elongation complex subunit)
- STXBP1 (syntaxin binding protein 1)
- CACNA1C (calcium voltage-gated channel subunit alpha1 C)
- KIF1A (kinesin family member 1A)
- AFG2A (AAA ATPase AFG2A)
- PTEN (phosphatase and tensin homolog)
- TSC2 (TSC complex subunit 2)
- TIMM50 (translocase of inner mitochondrial membrane 50)
- CDKL5 (cyclin dependent kinase like 5)
- IRF2BPL (interferon regulatory factor 2 binding protein like)
- RALGAPB (Ral GTPase activating protein non-catalytic subunit beta)
- MTOR (mechanistic target of rapamycin kinase)
- LINC02245 (long independently transcribed non-coding RNA 2245)
- NACC1 (nucleus accumbens associated 1)
- STX7 (syntaxin 7)
- SLC1A4 (solute carrier family 1 member 4)
